# Graves' disease

Organism: Xenopus tropicalis
Source: Alliance of Genome Resources disease annotations
Evidence codes: IEA electronic annotation

An autoimmune disease of endocrine system that involves production of excessive amount of thyroid hormones, located in thyroid gland.

Associated genes (65):
- adipoq (adiponectin, C1Q and collagen domain containing): marker via orthology, IEA based on ADIPOQ (Hsa)
- adrb2 (adrenoceptor beta 2): implicated via orthology, IEA based on ADRB2 (Hsa)
- btn2a1 (butyrophilin subfamily 2 member A1): implicated via orthology, IEA based on BTNL2 (Hsa)
- btnl8 (butyrophilin like 8): implicated via orthology, IEA based on BTNL2 (Hsa)
- c4a (complement C4A (Rodgers blood group)): implicated via orthology, IEA based on C4A (Hsa), C4B (Hsa)
- cat (catalase, gene 1): marker via orthology, IEA based on CAT (Hsa)
- cat.2 (catalase, gene 2): marker via orthology, IEA based on CAT (Hsa)
- cat.3 (catalase, gene 3): marker via orthology, IEA based on CAT (Hsa)
- cd40 (CD40 molecule, TNF receptor superfamily member 5): implicated via orthology, IEA based on CD40 (Hsa)
- cd40lg (CD40 ligand (TNF superfamily, member 5, hyper-IgM syndrome)): implicated via orthology, IEA based on CD40LG (Hsa)
- ctla4 (cytotoxic T-lymphocyte associated protein 4): implicated via orthology, IEA based on CTLA4 (Hsa)
- cyp1a1 (cytochrome P450 family 1 subfamily A member 1): implicated via orthology, IEA based on CYP1A1 (Hsa)
- dnmt1 (DNA methyltransferase 1): implicated via orthology, IEA based on DNMT1 (Hsa)
- esr2 (estrogen receptor 2): implicated via orthology, IEA based on ESR2 (Hsa)
- fas (Fas cell surface death receptor): marker via orthology, IEA based on FAS (Hsa)
- fkbp1b (FKBP prolyl isomerase 1B): implicated via orthology, IEA based on FKBP1B (Hsa)
- gc (group-specific component (vitamin D binding protein)): implicated via orthology, IEA based on GC (Hsa)
- ifng (interferon gamma): implicated via orthology, IEA based on IFNG (Hsa)
- igf1 (insulin like growth factor 1): marker via orthology, IEA based on IGF1 (Hsa)
- igf1r (insulin like growth factor 1 receptor): marker via orthology, IEA based on IGF1R (Hsa)
- il10 (interleukin 10): marker via orthology, IEA based on IL10 (Hsa)
- il18 (interleukin 18 gene 1): marker via orthology, IEA based on IL18 (Hsa)
- il1b (interleukin 1 beta): implicated via orthology, IEA based on IL1B (Hsa)
- il6 (interleukin 6): implicated via orthology, IEA based on IL6 (Hsa) | marker via orthology, IEA based on IL6 (Hsa)
- il6r (interleukin 6 receptor): marker via orthology, IEA based on IL6R (Hsa)
- itgb3 (integrin subunit beta 3): marker via orthology, IEA based on ITGB3 (Hsa)
- LOC100485074 (butyrophilin subfamily 3 member A2): implicated via orthology, IEA based on BTNL2 (Hsa)
- LOC100485233 (putative selection and upkeep of intraepithelial T-cells protein 1 homolog): implicated via orthology, IEA based on BTNL2 (Hsa)
- LOC100490385 (glutathione S-transferase P 1): implicated via orthology, IEA based on GSTP1 (Hsa)
- LOC100494525 (butyrophilin-like protein 10): implicated via orthology, IEA based on BTNL2 (Hsa)
- LOC100494743 (intercellular adhesion molecule 5): implicated via orthology, IEA based on ICAM1 (Hsa)
- LOC100494903 (intercellular adhesion molecule 5): implicated via orthology, IEA based on ICAM1 (Hsa)
- LOC100495215 (selection and upkeep of intraepithelial T-cells protein 2-like): implicated via orthology, IEA based on BTNL2 (Hsa)
- LOC100495695 (butyrophilin-like protein 8): implicated via orthology, IEA based on BTNL2 (Hsa)
- LOC100496716 (interleukin-18): marker via orthology, IEA based on IL18 (Hsa)
- LOC100496798 (butyrophilin subfamily 1 member A1): implicated via orthology, IEA based on BTNL2 (Hsa)
- LOC100496876 (selection and upkeep of intraepithelial T-cells protein 2): implicated via orthology, IEA based on BTNL2 (Hsa)
- LOC100497039 (selection and upkeep of intraepithelial T-cells protein 2): implicated via orthology, IEA based on BTNL2 (Hsa)
- LOC100497195 (selection and upkeep of intraepithelial T-cells protein 2): implicated via orthology, IEA based on BTNL2 (Hsa)
- LOC101730710 (glutathione S-transferase P 1): implicated via orthology, IEA based on GSTP1 (Hsa)
- LOC101731430 (selection and upkeep of intraepithelial T-cells protein 2-like): implicated via orthology, IEA based on BTNL2 (Hsa)
- LOC101731445 (butyrophilin-like protein 10): implicated via orthology, IEA based on BTNL2 (Hsa)
- LOC101733331 (butyrophilin subfamily 3 member A2): implicated via orthology, IEA based on BTNL2 (Hsa)
- LOC101733514 (selection and upkeep of intraepithelial T-cells protein 1): implicated via orthology, IEA based on BTNL2 (Hsa)
- LOC101733573 (butyrophilin subfamily 3 member A2): implicated via orthology, IEA based on BTNL2 (Hsa)
- LOC101733623 (selection and upkeep of intraepithelial T-cells protein 2): implicated via orthology, IEA based on BTNL2 (Hsa)
- LOC105945166 (selection and upkeep of intraepithelial T-cells protein 1): implicated via orthology, IEA based on BTNL2 (Hsa)
- LOC105946938 (interleukin-1 beta-like): implicated via orthology, IEA based on IL1B (Hsa)
- lta (lymphotoxin alpha): implicated via orthology, IEA based on LTA (Hsa)
- mhc1-uaa (major histocompatibility complex, class I, UA alpha chain): implicated via orthology, IEA based on HLA-B (Hsa)
- mhc1-uca (major histocompatibility complex, class 1, UC alpha chain): implicated via orthology, IEA based on HLA-B (Hsa)
- mhc2-daa (major histocompatibility complex, class II, DA alpha): implicated via orthology, IEA based on HLA-DQA1 (Hsa)
- mhc2-dab (major histocompatibility complex, class II, DA beta): implicated via orthology, IEA based on HLA-DRB3 (Hsa); IEA based on HLA-DQB1 (Hsa), HLA-DRB1 (Hsa)
- mthfr (methylenetetrahydrofolate reductase (NAD(P)H)): implicated via orthology, IEA based on MTHFR (Hsa)
- ogg1 (8-oxoguanine DNA glycosylase): implicated via orthology, IEA based on OGG1 (Hsa)
- ptpn22 (protein tyrosine phosphatase non-receptor type 22): implicated via orthology, IEA based on PTPN22 (Hsa)
- serpine1 (serpin peptidase inhibitor, clade E (nexin, plasminogen activator inhibitor type 1), member 1): implicated via orthology, IEA based on SERPINE1 (Hsa)
- slc25a16 (solute carrier family 25 member 16): implicated via orthology, IEA based on LEU5 (Sce)
- tg (thyroglobulin): implicated via orthology, IEA based on TG (Hsa)
- tnf (tumor necrosis factor): implicated via orthology, IEA based on TNF (Hsa)
- tp53 (tumor protein p53): implicated via orthology, IEA based on TP53 (Hsa)
- tshr (thyroid stimulating hormone receptor): implicated via orthology, IEA based on TSHR (Hsa)
- vdr (vitamin D receptor): implicated via orthology, IEA based on VDR (Hsa)
- vegfa (vascular endothelial growth factor A): implicated via orthology, IEA based on VEGFA (Hsa)
- vegfb (vascular endothelial growth factor B): implicated via orthology, IEA based on VEGFA (Hsa)

Further genes annotated to more specific terms (3):
ca1, kif1a, pparg

Identifier: DOID:12361
Synonyms: autoimmune hyperthyroidism; Basedow's disease; Basedow disease; Basedows disease; exophthalmic goiter; exophthalmic goiters
Parent terms: is a autoimmune disease of endocrine system; is a goiter; is a hyperthyroidism; is a orbital disease
Child terms with annotated genes: Graves ophthalmopathy (18)
